positive regulation of translational initiation in response to stress
Macaca mulatta, Gene Ontology annotations

Any process that activates or increases the frequency, rate or extent of translation initiation as a result of a stimulus indicating the organism is under stress.

Identifier: GO:0032058
Synonyms: up regulation of translation initiation in response to stress; up-regulation of translation initiation in response to stress; upregulation of translation initiation in response to stress
Parent terms: is a positive regulation of translational initiation; part of response to stress
Child terms with annotated genes: positive regulation of translation initiation in response to endoplasmic reticulum stress (1)
Aspect: biological process
Evidence codes: IEA electronic annotation

Genes annotated directly (1):
- PPP1R15A (protein phosphatase 1 regulatory subunit 15A): involved in, IEA

Further genes annotated to more specific terms (1):
DNAJC3
